Organism: Homo sapiens
Source: MSigDB 2026.2.Hs, GO biological process

Members (36):
- OOEP (oocyte expressed protein)
- DLG4 (discs large MAGUK scaffold protein 4)
- MARK2 (microtubule affinity regulating kinase 2)
- DLG1 (discs large MAGUK scaffold protein 1)
- SCRIB (scribble planar cell polarity protein)
- CRB1 (crumbs cell polarity complex component 1)
- CLIC4 (CLIC family member 4)
- LRRC7 (leucine rich repeat containing 7)
- MYO9A (myosin IXA)
- CRB2 (crumbs cell polarity complex component 2)
- MSN (moesin)
- FSCN1 (fascin actin-bundling protein 1)
- CDC42 (cell division cycle 42)
- MTCL1 (microtubule crosslinking factor 1)
- NHERF1 (NHERF family PDZ scaffold protein 1)
- DLG3 (discs large MAGUK scaffold protein 3)
- CAMSAP3 (calmodulin regulated spectrin associated protein family member 3)
- PARD6A (par-6 family cell polarity regulator alpha)
- PRKCI (protein kinase C iota)
- PARD3 (par-3 family cell polarity regulator)
- PALS1 (protein associated with LIN7 1, MAGUK p55 family member)
- SYNE4 (spectrin repeat containing nuclear envelope family member 4)
- SH3BP1 (SH3 domain binding protein 1)
- ANK1 (ankyrin 1)
- PATJ (PATJ crumbs cell polarity complex component)
- LLGL2 (LLGL scribble cell polarity complex component 2)
- CRB3 (crumbs cell polarity complex component 3)
- OPHN1 (oligophrenin 1)
- PARD3B (par-3 family cell polarity regulator beta)
- PDCD6IP (programmed cell death 6 interacting protein)
- FOXJ1 (forkhead box J1)
- WDR1 (WD repeat domain 1)
- DLG2 (discs large MAGUK scaffold protein 2)
- DLG5 (discs large MAGUK scaffold protein 5)
- RHOA (ras homolog family member A)
- LLGL1 (LLGL scribble cell polarity complex component 1)

Gene set: GOBP_ESTABLISHMENT_OR_MAINTENANCE_OF_BIPOLAR_CELL_POLARITY
establishment or maintenance of bipolar cell polarity
Exact source: GO:0061245
